Organism: Homo sapiens
Source: DisGeNET, curated associations
Class: Sign or Symptom

Associated genes (6):
- ATXN7 (ataxin 7): score 0.30; CTD; 1 papers
- TTPA (alpha tocopherol transfer protein): score 0.30; CTD; 1 papers
- CLN6 (CLN6 transmembrane ER protein): score 0.30; CTD; 1 papers
- TSEN34 (tRNA splicing endonuclease subunit 34): score 0.30; CTD; 1 papers
- TSEN2 (tRNA splicing endonuclease subunit 2): score 0.30; CTD; 1 papers
- TSEN54 (tRNA splicing endonuclease subunit 54): score 0.30; CTD; 1 papers

Disease: Micropsia
UMLS: C0233769
